spondyloepiphyseal dysplasia Nishimura type
Mus musculus, Alliance of Genome Resources disease annotations

A spondyloepiphyseal dysplasia characterized by disproportionate short stature with short limbs, small hands and feet, midface hypoplasia with a small nose, mild spondylar dysplasia, delayed epiphyseal ossification of the hip and knee, and severe brachydactyly with cone-shaped phalangeal epiphyses that has material basis in heterozygous gain-of-function mutation in the MIR140 gene on chromosome 16q22.1.

Identifier: DOID:0112288
Synonyms: SEDN; SPONDYLOEPIPHYSEAL DYSPLASIA MIR140 TYPE NISHIMURA
Parent terms: is a autosomal dominant disease; is a spondyloepiphyseal dysplasia
Evidence codes: IEA electronic annotation

Associated genes (1):
- Mir140 (microRNA 140): implicated via orthology, IEA based on MIR140 (Hsa)
